# peptidyl-arginine 3-dioxygenase activity

Organism: Xenopus tropicalis
Source: Gene Ontology annotations
Aspect: molecular function
Evidence codes: IBA biological aspect of ancestor

Catalyzes the reaction: 2-oxoglutarate + [protein]-L-arginine + O2 = [protein]-(3R)-3-hydroxy-L-arginine + CO2 + succinate.

Genes annotated directly (1):
- kdm8 (lysine (K)-specific demethylase 8): enables, IBA

Identifier: GO:0106157
Synonyms: L-arginine 3-hydroxylase activity
Parent terms: is a 2-oxoglutarate-dependent dioxygenase activity; is a catalytic activity, acting on a protein
